TSNAXIP1 (Homo sapiens): relations recorded in curated interaction databases

TSNAXIP1 interacts with APP (BioGRID) [PMID 21832049]; CCDC186 (IntAct/BioGRID) [PMID 28514442, 33961781]; CDC7 (IntAct/BioGRID) [PMID 32296183]; DPP8 (IntAct/BioGRID) [PMID 28514442, 33961781]; FAM161B (IntAct/BioGRID) [PMID 32296183]; FBXW5 (IntAct/BioGRID) [PMID 28514442, 33961781]; FMR1 (IntAct) [PMID 31413325]; GRAP2 (IntAct/BioGRID) [PMID 27107012]; HNF4A (BIND) [PMID 14988562]; HSPB1 (IntAct/BioGRID) [PMID 25277244]; LZTFL1 (BioGRID) [PMID 33961781]; PIBF1 (IntAct/BioGRID) [PMID 28514442, 33961781]; PRPF18 (IntAct/BioGRID) [PMID 32296183]; PRPF6 (BioGRID) [PMID 34133714]; RIGI (BioGRID) [PMID 32513696]; ROPN1 (IntAct/BioGRID) [PMID 27107012]; SNW1 (BioGRID) [PMID 34133714]; SPG21 (IntAct/BioGRID) [PMID 32296183]; TRIM25 (BioGRID) [PMID 29117863]; TSNAX (HPRD) [PMID 12036294]; UBE2L3 (BioGRID) [PMID 22939629]; USO1 (IntAct/BioGRID) [PMID 28514442]; UTP6 (BioGRID) [PMID 34133714].